Organism: Rattus norvegicus
Source: Gene Ontology annotations
Aspect: molecular function
Evidence codes: IEA electronic annotation; ISO sequence orthology; ISS sequence or structural similarity

Genes annotated directly (2):
- Htr5b: enables, ISS
- Htr5a (5-hydroxytryptamine receptor 5A): enables, ISS; IEA; ISO

Genes annotated directly: enables, ISO (4):
- Htr1a (5-hydroxytryptamine receptor 1A)
- Htr1b (5-hydroxytryptamine receptor 1B)
- Htr1d (5-hydroxytryptamine receptor 1D)
- Htr1f (5-hydroxytryptamine receptor 1F)

GO term: Gi/o-coupled serotonin receptor activity
Combining with serotonin and transmitting the signal across the membrane by activation of the Gi/o subunit of an associated cytoplasmic heterotrimeric G protein complex. The Gi/o subunit subsequently inhibits adenylate cyclase and results in a decrease in cyclic AMP (cAMP) levels.
Identifier: GO:0001586
Synonyms: 5-HT1 receptor activity; serotonin receptor activity, coupled via Gi/o
Parent terms: is a G protein-coupled serotonin receptor activity
